microRNA set: Rab6a
Species: Mus musculus
Database: miEAA, miRTarBase mature

microRNAs (4):
mmu-miR-324-3p mmu-miR-743b-3p mmu-miR-743a-3p mmu-miR-362-5p
